Organism: Homo sapiens
Source: Enrichr library GWAS Catalog 2025
Set type: genes mapped to variants associated with a trait
Resource: https://www.ebi.ac.uk/gwas

Genes (62):
- A1CF (APOBEC1 complementation factor)
- ABCB11 (ATP binding cassette subfamily B member 11)
- ACTG1 (actin gamma 1)
- AHNAK (AHNAK nucleoprotein)
- ALDH2 (aldehyde dehydrogenase 2 family member)
- APIP (APAF1 interacting protein)
- ARHGEF19 (Rho guanine nucleotide exchange factor 19)
- CD276 (CD276 molecule)
- CDCA7L (cell division cycle associated 7 like)
- CDH6 (cadherin 6)
- CUX2 (cut like homeobox 2)
- CYFIP2 (cytoplasmic FMR1 interacting protein 2)
- DLG5 (discs large MAGUK scaffold protein 5)
- DMC1 (DNA meiotic recombinase 1)
- DMTN (dematin actin binding protein)
- EFHD1 (EF-hand domain family member D1)
- EFNA1 (ephrin A1)
- EHF (ETS homologous factor)
- EPHA2 (EPH receptor A2)
- EXOC3L4 (exocyst complex component 3 like 4)
- EYS (EGF-like photoreceptor maintenance factor)
- FAM227A (family with sequence similarity 227 member A)
- FSCN2 (fascin actin-bundling protein 2, retinal)
- FSIP1 (fibrous sheath interacting protein 1)
- GCKR (glucokinase regulator)
- GGT1 (gamma-glutamyltransferase 1)
- HGFAC (HGF activator)
- HNF1A (HNF1 homeobox A)
- ITGA1 (integrin subunit alpha 1)
- ITPR1 (inositol 1,4,5-trisphosphate receptor type 1)
- KDM1A (lysine demethylase 1A)
- KRT78 (keratin 78)
- KRT8 (keratin 8)
- LMTK2 (lemur tail kinase 2)
- MAP3K7CL (MAP3K7 C-terminal like)
- MET (MET proto-oncogene, receptor tyrosine kinase)
- MICAL3 (microtubule associated monooxygenase, calponin and LIM domain containing 3)
- MLIP (muscular LMNA interacting protein)
- MLXIPL (MLX interacting protein like)
- MYO1B (myosin IB)
- NEDD4L (NEDD4 like E3 ubiquitin protein ligase)
- NFE2L3 (NFE2 like bZIP transcription factor 3)
- NR5A2 (nuclear receptor subfamily 5 group A member 2)
- NUP210L (nucleoporin 210 like)
- PKN3 (protein kinase N3)
- PTTG1IP (PTTG1 interacting protein)
- RAPGEF5 (Rap guanine nucleotide exchange factor 5)
- ROBO1 (roundabout guidance receptor 1)
- RORA (RAR related orphan receptor A)
- SCGB1A1 (secretoglobin family 1A member 1)
- SLC2A2 (solute carrier family 2 member 2)
- SNRPD3 (small nuclear ribonucleoprotein D3 polypeptide)
- SPRED2 (sprouty related EVH1 domain containing 2)
- STAT4 (signal transducer and activator of transcription 4)
- SUMO2 (small ubiquitin like modifier 2)
- SYNJ2 (synaptojanin 2)
- TBL2 (transducin beta like 2)
- TM4SF4 (transmembrane 4 L six family member 4)
- TRIB1 (tribbles pseudokinase 1)
- UGT2B7 (UDP glucuronosyltransferase family 2 member B7)
- VPS37D (VPS37D subunit of ESCRT-I)
- ZNF827 (zinc finger protein 827)

Set: GAMMA GLUTAMYL TRANSFERASE LEVELS
